Organism: Homo sapiens
Source: Harmonizome dataset Pathway Commons Protein-Protein Interactions
Set type: interacting protein
Association: protein-protein associations from low-throughput or high-throughput protein-protein interaction data
Measurement: association by data aggregation

Genes (152):
PFKFB2, MAP3K2, DENND1A, YWHAZ, YWHAE, GIGYF1, REEP4, DDX6, TBC1D22B, CDC42EP1, MARK2, CYFIP2, SAMD4B, R3HDM1, GIGYF2, RAPGEF6, RALGPS2, BAIAP2, SAMD4A, MARK3, DISC1, KLC2, KIF1C, HDAC7, STAM,
DOCK11, SACK1B, CCDC6, SNCA, TRIM32, SH3RF1, NELFA, WNK1, PTPN14, HGS, HDAC5, BLTP3B, PI4KB, RAB11FIP1, ARHGEF2, CDK16, CDK18, SIPA1L3, MAP2K2, ZFP36L2, TTC28, GARRE1, YWHAH, DENND4C, HDAC4,
RASAL2, EIF4E2, CBL, TBC1D1, MAST2, NF1, TANC2, NCKAP1, CDC25C, IRS2, MTMR12, RAB11FIP2, KIAA1671, R3HDM2, LIMA1, SH3PXD2A, PPFIA1, KLC4, CYLD, DENND4A, FOXO3, PLEKHA7, TSC2, YWHAB, KIAA0930,
IRS4, EPB42, USP8, MTREX, APP, PPP2R5D, YWHAQ, EDC3, AMPD2, VIPAS39, PKP2, SRGAP2, PTOV1, VPS33B, PTPN13, NELFB, SORBS2, PROCR, ARAF, SHKBP1, AGAP3, CEP170B, PARP8, PKM, PLEKHA5,
EXO1, PIK3C2A, CDK17, RTKN, SORBS1, NEDD4L, PUM1, TBC1D4, PPFIBP1, TBC1D5, TP53BP2, LMO7, GRIP1, ZCCHC8, USP54, ACTB, CLASP2, GAPVD1, PRKACA, CRTC3, BAD, PPM1H, SH3RF3, RAF1, MAP2K1,
SPTB, PHLDB2, EPB41L3, BRAF, TPD52L1, SHROOM3, SNRPD2, CEP170, KIF1B, MARK1, NAV1, YWHAG, RICTOR, LUZP1, ACTC1, STK3, CLASP1, DYNC1LI2, TBC1D22A, NCKIPSD, PAK4, ABLIM1, NADK, CAMKK1, LARP1,
KSR1, CRTC2

Gene set: DMTN
dematin actin binding protein. The protein encoded by this gene is an actin binding and bundling protein that plays a structural role in erythrocytes, by stabilizing and attaching the spectrin/actin cytoskeleton to the erythrocyte membrane in a phosphorylation-dependent manner. This protein contains a core domain in the N-terminus, and a headpiece domain in the C-terminus that binds F-actin. When purified from erythrocytes, this protein exists as a trimer composed of two 48 kDa polypeptides and a 52 kDa polypeptide. The different subunits arise from alternative splicing in the 3' coding region, where the headpiece domain is located. Disruption of this gene has been correlated with the autosomal dominant Marie Unna hereditary hypotrichosis disease, while loss of heterozygosity of this gene is thought to play a role in prostate cancer progression. Alternative splicing results in multiple transcript variants encoding different isoforms. [provided by RefSeq, Nov 2014] (NCBI Entrez Gene Database, 2039)
Link: http://www.ncbi.nlm.nih.gov/gene/2039
